Gene-disease associations from all sources, text mining included, DisGeNET
Organism: Homo sapiens
Each line gives the genes, then the name.

APP -> CEREBRAL AMYLOID ANGIOPATHY, APP-RELATED, FLEMISH VARIANT
APP -> CEREBRAL AMYLOID ANGIOPATHY, APP-RELATED, IOWA VARIANT
APP -> CEREBRAL AMYLOID ANGIOPATHY, APP-RELATED, ITALIAN VARIANT
APP -> CEREBRAL AMYLOID ANGIOPATHY, APP-RELATED, PIEDMONT VARIANT
PRNP -> CEREBRAL AMYLOID ANGIOPATHY, PRNP-RELATED
NOTCH3 -> CEREBRAL ARTERIOPATHY, AUTOSOMAL DOMINANT, WITH SUBCORTICAL INFARCTS AND LEUKOENCEPHALOPATHY, TYPE 1
HTRA1 -> CEREBRAL ARTERIOPATHY, AUTOSOMAL DOMINANT, WITH SUBCORTICAL INFARCTS AND LEUKOENCEPHALOPATHY, TYPE 2
CCM2, PDCD10, KRIT1, PAK4 -> CEREBRAL CAVERNOUS MALFORMATIONS 2
PRKCH -> CEREBRAL INFARCTION, SUSCEPTIBILITY TO
ADD3 -> CEREBRAL PALSY, SPASTIC QUADRIPLEGIC, 3
ERCC1 -> CEREBROOCULOFACIOSKELETAL SYNDROME 4
CTC1 -> CEREBRORETINAL MICROANGIOPATHY WITH CALCIFICATIONS AND CYSTS 1
STN1 -> CEREBRORETINAL MICROANGIOPATHY WITH CALCIFICATIONS AND CYSTS 2
PPT1, TPP1, STXBP1 -> CEROID LIPOFUSCINOSIS, NEURONAL, 1
GRN -> CEROID LIPOFUSCINOSIS, NEURONAL, 11
CTSF -> CEROID LIPOFUSCINOSIS, NEURONAL, 13
CLN3 -> CEROID LIPOFUSCINOSIS, NEURONAL, 3, PROTRACTED
CLN8, CLN5, PTPA, CLN6, MFSD8 -> CEROID LIPOFUSCINOSIS, NEURONAL, 8
CP -> CERULOPLASMIN BELFAST PHENOTYPE
CIZ1 -> CERVICAL DYSTONIA, PRIMARY
CFHR5, CFHR1 -> CFHR5 DEFICIENCY
TFAP2B, TFAP2A -> CHAR SYNDROME
MFN2 -> CHARCOT-MARIE-TOOTH DISEASE, AXONAL, AUTOSOMAL DOMINANT, TYPE 2A2A
JPH1 -> CHARCOT-MARIE-TOOTH DISEASE, AXONAL, AUTOSOMAL DOMINANT, TYPE 2K, MODIFIER OF (1 family)
MFN2 -> CHARCOT-MARIE-TOOTH DISEASE, AXONAL, AUTOSOMAL RECESSIVE, TYPE 2A2B
MFN2 -> CHARCOT-MARIE-TOOTH DISEASE, AXONAL, TYPE 2A2 (disorder)
MFN2 -> CHARCOT-MARIE-TOOTH DISEASE, AXONAL, TYPE 2A2A
NEFH -> CHARCOT-MARIE-TOOTH DISEASE, AXONAL, TYPE 2CC
ATP1A1, ATP1A1-AS1 -> CHARCOT-MARIE-TOOTH DISEASE, AXONAL, TYPE 2DD
NEFL -> CHARCOT-MARIE-TOOTH DISEASE, AXONAL, TYPE 2E (disorder)
GDAP1, JPH1 -> CHARCOT-MARIE-TOOTH DISEASE, AXONAL, TYPE 2K
HSPB8, MAD2L1BP, KIF1B -> CHARCOT-MARIE-TOOTH DISEASE, AXONAL, TYPE 2L (disorder)
DYNC1H1 -> CHARCOT-MARIE-TOOTH DISEASE, AXONAL, TYPE 2O
LRSAM1, MDM2 -> CHARCOT-MARIE-TOOTH DISEASE, AXONAL, TYPE 2P
DHTKD1, APP, AAAS, AAA1 -> CHARCOT-MARIE-TOOTH DISEASE, AXONAL, TYPE 2Q
TRIM2 -> CHARCOT-MARIE-TOOTH DISEASE, AXONAL, TYPE 2R
IGHMBP2 -> CHARCOT-MARIE-TOOTH DISEASE, AXONAL, TYPE 2S
MME, DNAJB2 -> CHARCOT-MARIE-TOOTH DISEASE, AXONAL, TYPE 2T
MARS1, SLA2 -> CHARCOT-MARIE-TOOTH DISEASE, AXONAL, TYPE 2U
NAGLU -> CHARCOT-MARIE-TOOTH DISEASE, AXONAL, TYPE 2V
